Compound: TROPOLONE
Species: Homo sapiens
Database: Probes & Drugs

Targets (8):
- COLG: biochemical pActivity 4.33
- CPA1 (carboxypeptidase A1): biochemical pActivity 5.56
- DBH (dopamine beta-hydroxylase): biochemical pActivity 5.7
- NPTXR (neuronal pentraxin receptor): biochemical pActivity 4.15
- PPO1: biochemical pActivity 5.1
- PPO2: biochemical pActivity 6.4
- PPO3: biochemical pActivity 5.1
- PPO4: biochemical pActivity 5.1
